Organism: Homo sapiens
Source: Enrichr library MAGMA Drugs and Diseases
Set type: genes mapped to variants associated with a trait
Resource: https://github.com/nybell/drugsets/tree/main/DATA/GENESETS

Genes (13):
- ABCB1 (ATP binding cassette subfamily B member 1)
- CYP3A4 (cytochrome P450 family 3 subfamily A member 4)
- TP53 (tumor protein p53)
- HTR3E (5-hydroxytryptamine receptor 3E)
- HTR3C (5-hydroxytryptamine receptor 3C)
- ERCC1 (ERCC excision repair 1, endonuclease non-catalytic subunit)
- HTR3D (5-hydroxytryptamine receptor 3D)
- CYP2D6 (cytochrome P450 family 2 subfamily D member 6 (gene/pseudogene))
- CYP3A5 (cytochrome P450 family 3 subfamily A member 5)
- HTR3A (5-hydroxytryptamine receptor 3A)
- CYP1A1 (cytochrome P450 family 1 subfamily A member 1)
- NOS1AP (nitric oxide synthase 1 adaptor protein)
- HTR3B (5-hydroxytryptamine receptor 3B)

Gene set: Granisetron
